Disease: rhizomelic chondrodysplasia punctate type 4
Species: Caenorhabditis elegans
Database: Alliance of Genome Resources disease annotations
Description: A rhizomelic chondrodysplasia punctate that has material basis in homozygous or compound heterozygous mutation in the FAR1 gene on chromosome 11p15, which is required for the conversion of fatty acyl-CoAs to fatty alcohols, causing reduction or complete loss of FAR1 activity result in peroxisomal FAR1 deficiency.
Identifier: DOID:0081243
Synonyms: FATTY ACYL-COA REDUCTASE 1 DEFICIENCY; Peroxisomal Fatty Acyl-CoA Reductase 1 Disorder; PFCRD
Parent terms: is a rhizomelic chondrodysplasia punctata; is a lipid metabolism disorder
Evidence codes: IEA electronic annotation

Associated genes (1):
- fard-1 (Fatty acyl-CoA reductase): implicated via orthology, IEA based on FAR1 (Hsa)
